GO term: mitotic spindle disassembly
Species: Canis lupus familiaris
Database: Gene Ontology annotations
Description: The controlled breakdown of the spindle during a mitotic cell cycle.
Identifier: GO:0051228
Synonyms: mitotic spindle breakdown; mitotic spindle catabolism; mitotic spindle degradation; spindle breakdown during mitosis; spindle degradation during mitosis; spindle disassembly during mitosis
Parent terms: is a mitotic spindle organization; is a spindle disassembly
Aspect: biological process
Evidence codes: IBA biological aspect of ancestor; IEA electronic annotation

Genes annotated directly (3):
- SPAST (spastin): involved in, IEA
- AFG2B (AFG2 AAA ATPase homolog B): involved in, IBA; IEA
- VCP (valosin containing protein): involved in, IBA; IEA
